Organism: Saccharomyces cerevisiae S288C
Source: Gene Ontology annotations
Aspect: cellular component
Evidence codes: IEA electronic annotation

Genes annotated directly (1):
- LEU1: part of, IEA

GO term: 3-isopropylmalate dehydratase complex
A heterodimeric enzyme complex composed of subunits leuC and leuD. Catalyzes the isomerization between 2-isopropylmalate and 3-isopropylmalate, via the formation of 2-isopropylmaleate.
Identifier: GO:0009316
Synonyms: isopropylmalate isomerase complex
Parent terms: is a catalytic complex; part of cytosol
